Gene set: TG(18:2(9Z,12Z)/18:2(9Z,12Z)/22:5(4Z,7Z,10Z,13Z,16Z))
Species: Homo sapiens
Database: Harmonizome dataset HMDB Metabolites of Enzymes
Link: http://www.hmdb.ca/metabolites/HMDB52628
Set type: metabolite
Association: protein-metabolite associations by manual literature curation
Measurement: association by literature curation

Genes (34):
APOA1, MOGAT1, LPL, LIPC, LIPG, CPT1A, LIPA, CES1, MTTP, MOGAT3, CETP, APOA5, MGLL, APOC3, APOB, APOA4, DGAT1, PLB1, PNPLA4, MOGAT2, LIPE, PNPLA3, P4HB, LIPF, CPT1B,
DGAT2, CEL, PNLIPRP1, APOE, PNLIP, SLC27A1, CD36, CPT2, PNLIPRP2
